CMTM8 (Homo sapiens): relations recorded in curated interaction databases

CMTM8 interacts with ABCD1 (BioGRID) [PMID 33961781]; ABHD17B (BioGRID) [PMID 33961781]; ADAM7 (BioGRID) [PMID 33961781]; ADCK1 (BioGRID) [PMID 33961781]; AKT1 (BioGRID) [PMID 34941261]; APOOL (BioGRID) [PMID 33961781]; ARMC6 (BioGRID) [PMID 33961781]; ATP6AP1 (BioGRID) [PMID 33961781]; ATP6AP2 (BioGRID) [PMID 33961781]; ATP6V0C (BioGRID) [PMID 33961781]; BDH1 (BioGRID) [PMID 33961781]; CHCHD6 (BioGRID) [PMID 33961781]; COG1 (BioGRID) [PMID 33961781]; COG3 (BioGRID) [PMID 33961781]; COG5 (BioGRID) [PMID 33961781]; COG6 (BioGRID) [PMID 33961781]; DAGLB (BioGRID) [PMID 33961781]; DNAAF5 (BioGRID) [PMID 33961781]; ECPAS (BioGRID) [PMID 33961781]; EGFR (IntAct/HPRD) [PMID 16263120]; FAM210B (BioGRID) [PMID 33961781]; FANCD2 (BioGRID) [PMID 33961781]; FFAR1 (BioGRID) [PMID 33961781]; GET1 (BioGRID) [PMID 33961781]; GK (BioGRID) [PMID 33961781].
CMTM8 interacts with GPD2 (BioGRID) [PMID 33961781]; HIP1R (BioGRID) [PMID 33961781]; ICAM2 (BioGRID) [PMID 33961781]; INTS5 (BioGRID) [PMID 33961781]; INTS8 (BioGRID) [PMID 33961781]; KLRB1 (BioGRID) [PMID 33961781]; KNTC1 (BioGRID) [PMID 33961781]; KRTAP1-3 (IntAct/BioGRID) [PMID 32296183]; LRRC25 (BioGRID) [PMID 33961781]; MBOAT7 (BioGRID) [PMID 33961781]; MCU (BioGRID) [PMID 33961781]; MTFP1 (BioGRID) [PMID 33961781]; MTX3 (BioGRID) [PMID 33961781]; MZT2B (BioGRID) [PMID 33961781]; NR2F2 (BioGRID) [PMID 33961781]; PDCD1 (BioGRID) [PMID 33961781]; POU2F1 (BioGRID) [PMID 33961781]; PRMT6 (BioGRID) [PMID 33961781]; PXMP2 (BioGRID) [PMID 33961781]; SLC16A13 (BioGRID) [PMID 33961781]; SLC1A1 (BioGRID) [PMID 33961781]; SLC25A23 (BioGRID) [PMID 33961781]; SLC25A24 (BioGRID) [PMID 33961781]; SLC25A40 (BioGRID) [PMID 33961781]; SLC5A6 (BioGRID) [PMID 33961781].
CMTM8 interacts with STX17 (BioGRID) [PMID 33961781]; TMEM14B (IntAct/BioGRID) [PMID 32296183]; TMEM186 (BioGRID) [PMID 33961781]; TMEM242 (BioGRID) [PMID 33961781]; TNIP2 (BioGRID) [PMID 27609421]; TPPP2 (BioGRID) [PMID 33961781]; TRAPPC2 (BioGRID) [PMID 33961781]; TRAPPC2B (BioGRID) [PMID 33961781]; TRIM25 (BioGRID) [PMID 29117863]; TTK (BioGRID) [PMID 33961781]; TUBGCP2 (BioGRID) [PMID 33961781]; TUBGCP4 (BioGRID) [PMID 33961781]; TVP23C (BioGRID) [PMID 33961781]; UBXN8 (BioGRID) [PMID 33961781]; VMA21 (BioGRID) [PMID 33961781]; VSIG4 (BioGRID) [PMID 33961781].